ZNF182 (zinc finger protein 182)
Homo sapiens, ChEA3 tissue library, fibroblast

Content: genes co-expressed with the factor in samples of this tissue

Co-expressed genes (300):
CTD-3057O21.1, RP11-23J9.6, SNRPEP7, HMGB1P46, AC108059.2, AGGF1P6, GNL2P1, RP1-102E24.6, HMGN2P23, SEPTIN10P1, BOLA1, RP11-377K22.2, ECEL1P2, AC000041.8, COX20P2, AC090286.2, LRRC37A7P, RPS15AP38, RAD21, GS1-388B5.1, AC091304.1, CTD-2031P19.4, RPL41P5, RP11-536P16.2, OR7E156P,
BEND7P1, OR6K1P, PPP1R3D, MTND6P6, EFCAB14P1, THAP7, RP11-419L20.2, AC092881.1, IRF5, DRICH1, RP11-321C24.4, RP11-763B22.11, ZNF700, RFX1, HERC2P7, OR7E29P, NBPF9, LIPA, TTLL2, RP11-283C24.2, AC073264.6, EEA1, AC013399.3, SYCE1, SNF8,
DDX20, ZBTB5, C3orf52, AC012493.1, RP5-1009N12.1, RP11-334A14.2, DDX59, GJC2, JTBP1, EP400, RPL12P2, BTBD7, RPS26P11, STMN1P1, DNLZ, KRT17P8, TMPRSS7, AC007365.4, COX7B2, AP001052.1, SUPT20H, ZNRF3, AC003989.4, USP34, TMCO2,
RP11-157J24.1, GAPDHP66, ANO7, GINS2, HTATSF1, CEP295NL, KPNA4, CH17-184J24.1, NFKBIB, VEPH1, AC007881.4, IFI27L2, AC068657.2, H2AZP6, HMGN3P1, EIF2A, MCCC1, PLET1, KRT18P51, SETP3, RPSAP26, NRBF2P4, APIP, YWHAZP4, NF1P10,
KRT18P24, SNRPGP14, ZNF251, TMCC3, AC073072.1, SEC13, SH3BP4, RP1-121G13.3, RP11-515E23.1, RP11-693J15.3, PRDM16, CTD-2666L21.3, ZCCHC4, MTND5P16, RP3-476K8.4, GCA, CTBP2P1, RP11-326C3.16, AC005786.3, CLHC1, PMCHL2, RP11-244E17.1, MTCO1P45, DPY19L1P2, SLC5A6,
MCTP1, MRPS33P2, RPL10AP1, SLC22A9, COQ7, PABIR2, MOSMO, SAMD15, RP3-370M22.8, CCDC71, RP11-624L12.1, FRG1KP, RMDN2, DMBX1, INGX, RP5-961K14.2, RP3-468K18.5, RP11-248J23.5, SRR, RP11-51F16.9, COL20A1, TIMM17BP1, GUSBP3, RPL31P61, MED28P3,
ANKRD36B, ZNF160, KRT18P39, GNAT2, NUDT15, CCDC171, CCDC186, HMGN1P8, SULT1C4, AC006026.1, TMEM210, RP13-198D9.4, SLC2A12, SCARF1, RP11-174N3.4, CELA2A, CCDC137, GPR22, RPL12P11, AC007347.1, POC1B-GALNT4, TPRXL, PDP2, SLC25A10, PCMTD1P1,
PALS1, RP3-347M6.2, KRT18P23, HMGXB4, HYLS1, CIB2, OR2A20P, RP11-34P1.2, TBCE, TBC1D30, MFSD1P1, ARPP19, RP11-383G10.3, RP11-673C5.1, BOLA2P2, CCDC32, BBS4, HMGB1P44, RP11-161H23.8, CD22, HEATR6, SNRPBP1, HMGN2P4, PTPN2, RP11-124L9.1,
TCFL5, SRRD, SAMD7, SMARCD2, CH17-60O17.11, IGHVII-44-2D, FUNDC1, C10orf143, KIF19, ELP3, DNAJA1P1, RCOR3, AL590762.6, CLEC1A, RPL23AP78, GPSM2, RP11-591L14.1, MTND4LP1, TRMT112P3, CYP2B7P, NRIP1, RASGRP1, AADAT, ERCC5, AKAP7,
SUMO1P2, MAP4K1, RNF141, AC125238.2, CYP2AB1P, PRKY, AP000925.2, CHD9, CABP4, RPL21P38, TDG, LRMDA, AC243587.1, HMGN2P5, CAMKK2, ZNF354A, RP11-810O3.2, RPS20P15, WDR5B, KMT5C, COLQ, CYCSP43, CHMP4C, MOG, LRRC10,
ATE1, CLEC4M, ARMC10P1, NRDE2, EEF1G, RP11-570L14.1, RABEP1, HRH1, NIT2, RP11-492D6.3, STKLD1, LRRFIP1, LDHAP2, ELAVL2, RNY4P13, SART3, PRMT8, CDC14A, PDE3B, KCTD1, UBA3, STYX, FAM9C, RP11-116B19.2, MTREX,
AC109829.2, DENND3, RPGR, TMEM236, ABHD17B, EEF2KMT, GORAB, MED19, PCDHB11, TSTD2, GFI1B, AC092933.4, HRG, IGHVII-20-3, OBSCN-AS1, CCDC13, OMG, RP11-134E15.2, MRNIP, RPS3AP50, RP11-404E12.1, ZBTB3, TMEM170A, LDHC, AC073657.1
